Organism: Caenorhabditis elegans
Source: WormEnrichr library Coexpression Predicted GO Cellular Component 2018
Set type: genes predicted for the term from their co-expression with genes already linked to it

Genes (111):
pkc-2 cal-5 lev-1 frm-2 F21G4.1 dyf-6 tsp-13 C27F2.4 vha-19 epg-9 vab-8 mgl-1 rpl-35A mab-9 tsp-15 tba-6 kin-20 lpl-1 rps-21 egl-9 his-71 vab-3 asd-2 ergi-3 vha-3
tmd-2 rfip-1 maea-1 trx-1 ceh-13 twk-13 rcan-1 cox-5B svh-2 lgc-54 nhx-5 egl-30 lin-1 T03G6.3 sem-4 elt-3 csnk-1 unc-6 gfrp-1 jkk-1 unc-96 twk-48 unc-97 lin-40 hot-1
fos-1 F11E6.8 apl-1 lin-39 F23C8.13 aakb-1 Y53G8B.1 ced-6 bbs-4 unc-1 twf-2 rpl-11.2 sucl-1 crtc-1 bgal-1 C36E6.2 hot-4 kgb-1 lec-2 nsy-4 vha-2 twk-49 fkh-9 tsp-20 cki-1
dtmk-1 wrk-1 ins-1 kin-29 kin-19 Y54G11A.9 T15B12.1 twk-43 unc-62 sol-1 dyf-11 mab-31 cmd-1 ech-6 mec-17 klf-3 let-381 cdd-1 mca-2 nnt-1 ptp-4A2 gcy-35 cdkl-1 twk-18 dnj-24
pab-2 twk-11 gar-3 obr-3 bam-2 dsh-1 nuaf-6 pmk-1 unc-76 pptr-1 unc-115

Set: trans-Golgi network membrane (GO:0032588)
